Organism: Bos taurus
Source: Gene Ontology annotations
Aspect: biological process
Evidence codes: IEA electronic annotation; ISS sequence or structural similarity

Genes annotated directly (4):
- FOXO1 (forkhead box O1): involved in, ISS
- IL12B (interleukin 12B): involved in, IEA
- CDKN2A (cyclin dependent kinase inhibitor 2A): involved in, IEA
- IFNG (interferon gamma): involved in, IEA

Further genes annotated to more specific terms (1):
E2F3

GO term: positive regulation of smooth muscle cell apoptotic process
Any process that activates or increases the frequency, rate, or extent of smooth muscle cell apoptotic process.
Identifier: GO:0034393
Synonyms: positive regulation of SMC apoptosis; up regulation of smooth muscle cell apoptosis; up-regulation of smooth muscle cell apoptosis; upregulation of smooth muscle cell apoptosis
Parent terms: is a positive regulation of muscle cell apoptotic process; is a regulation of smooth muscle cell apoptotic process
Regulates: positively regulates smooth muscle cell apoptotic process
Child terms with annotated genes: positive regulation of vascular associated smooth muscle cell apoptotic process (1)
